TERCONAZOLE
Homo sapiens, Probes & Drugs

Targets (38):
- ACHE (acetylcholinesterase (Yt blood group)): biochemical pActivity 4.78; cellular pActivity 4.67
- ADRA1A (adrenoceptor alpha 1A): biochemical pActivity 5.07; cellular pActivity 4.8
- ADRA1B (adrenoceptor alpha 1B): biochemical pActivity 4.97
- ADRA1D (adrenoceptor alpha 1D): cellular pActivity 5.0
- ADRA2A (adrenoceptor alpha 2A): biochemical pActivity 5.7; cellular pActivity 6.22
- ADRA2B (adrenoceptor alpha 2B): cellular pActivity 5.73
- ADRA2C (adrenoceptor alpha 2C): cellular pActivity 6.8
- ALOX15 (arachidonate 15-lipoxygenase): biochemical pActivity 5.61
- AMPC: biochemical pActivity 5.15
- CHRM1 (cholinergic receptor muscarinic 1): cellular pActivity 5.24
- CHRM2 (cholinergic receptor muscarinic 2): biochemical pActivity 4.96; cellular pActivity 5.12
- CHRM3 (cholinergic receptor muscarinic 3): cellular pActivity 5.18
- CHRM4 (cholinergic receptor muscarinic 4): cellular pActivity 5.29
- CHRM5 (cholinergic receptor muscarinic 5): cellular pActivity 5.43
- CYP3A4 (cytochrome P450 family 3 subfamily A member 4): biochemical pActivity 5.8
- CYP51A1 (cytochrome P450 family 51 subfamily A member 1): cellular pActivity 5.52
- DRD1 (dopamine receptor D1): biochemical pActivity 4.6; cellular pActivity 4.74
- DRD3 (dopamine receptor D3): biochemical pActivity 5.15; cellular pActivity 5.56
- FYN (FYN proto-oncogene, Src family tyrosine kinase): cellular pActivity 4.96
- HMOX1 (heme oxygenase 1): biochemical pActivity 6.39
- HMOX2 (heme oxygenase 2): biochemical pActivity 5.3
- HRH3 (histamine receptor H3): biochemical pActivity 7.02
- HSP90AA1 (heat shock protein 90 alpha family class A member 1): biochemical pActivity 5.76
- HTR1B (5-hydroxytryptamine receptor 1B): biochemical pActivity 4.22
- HTR2A (5-hydroxytryptamine receptor 2A): cellular pActivity 5.36
- HTR2C (5-hydroxytryptamine receptor 2C): cellular pActivity 5.3
- HTR4 (5-hydroxytryptamine receptor 4): biochemical pActivity 5.22
- KCNH2 (potassium voltage-gated channel subfamily H member 2): biochemical pActivity 5.16
- LMNA (lamin A/C): biochemical pActivity 8.1
- NR1I2 (nuclear receptor subfamily 1 group I member 2): cellular pActivity 4.95
- PF3D7_1443900: biochemical pActivity 5.89
- PGR (progesterone receptor): biochemical pActivity 4.73
- SIGMAR1 (sigma receptor chaperone 1): cellular pActivity 6.48
- SLC6A2 (solute carrier family 6 member 2): cellular pActivity 4.6
- SLC6A3 (solute carrier family 6 member 3): biochemical pActivity 5.15; cellular pActivity 5.31
- SLC6A4 (solute carrier family 6 member 4): cellular pActivity 5.08
- TBXA2R (thromboxane A2 receptor): cellular pActivity 4.7
- TSHR (thyroid stimulating hormone receptor): biochemical pActivity 4.8
